SNORD28 (Homo sapiens): relations recorded in curated interaction databases

SNORD28 interacts with RIGI (BioGRID) [PMID 32513696]; RNA18S5 (IntAct) [PMID 27184079]; TNIP2 (BioGRID) [PMID 27609421].